amniotic fold ectoderm
Mus musculus, Alliance of Genome Resources curated wild-type expression

Identifier: EMAPA:16077
Parent terms: is a extraembryonic ectoderm; part of amniotic fold
Aspect: anatomical structure

Genes expressed here (3):
- Ifitm3 (interferon induced transmembrane protein 3): (TS10, immunohistochemistry) PMID:23639725
- Smad3 (SMAD family member 3): (TS10, RNA in situ) PMID:10862745
- Zic3 (zinc finger protein of the cerebellum 3): (TS10, RNA in situ) PMID:15261827
